Organism: Homo sapiens
Source: Harmonizome dataset Rummagene Transcription Factor Associations 2026
Set type: transcription factor
Association: gene-transcription factor associations from automated text-mining of biomedical literature
Measurement: association by text-mining

Genes (59):
ACCS AFF1 ANKRD9 ATXN7L3 CACNG4 CCNH CDCA7L CWC22 DDX6 DYRK2 ESYT2 F2RL1 FAXDC2 FEM1C FOXO6 FRS3 GTPBP10 HDDC2 HMGXB4 INO80D KMT2D KRT7 LRRC3 MATR3 NCK2
NOSTRIN OSR1 PDE8A PDGFRB PLXND1 PNKD RAB3GAP1 RANBP2 RANBP3 RAP2C RAVER2 RNF111 RPUSD4 SACK1H SAMTOR SCN7A SHISA5 SLIT3 SMPD2 SPINK1 SPRED2 ST8SIA4 STARD9 TMEM106A TMEM170B
TMEM201 TMEM80 TRIB3 UQCRB WDR36 WNT3A ZBED1 ZBED8L ZXDB

Gene set: PMC12486367-Supplementary_Data2.pdf-297-ZNF749_ZNF749
Study: PMC12486367
